GO term: peptide-methionine (R)-S-oxide reductase activity
Species: Danio rerio
Database: Gene Ontology annotations
Description: Catalysis of the reaction: L-methionyl-[protein] + [thioredoxin]-disulfide + H2O = L-methionyl-(R)-S-oxide-[protein] + [thioredoxin]-dithiol.
Identifier: GO:0033743
Synonyms: protein-methionine-R-oxide reductase activity
Parent terms: is a oxidoreductase activity, acting on a sulfur group of donors, disulfide as acceptor; is a catalytic activity, acting on a protein
Aspect: molecular function
Evidence codes: IBA biological aspect of ancestor; IEA electronic annotation; ISS sequence or structural similarity

Genes annotated directly (4):
- msrb1a (methionine sulfoxide reductase B1a): enables, IEA
- msrb1b (methionine sulfoxide reductase B1b): enables, IEA
- msrb2 (methionine sulfoxide reductase B2): enables, IEA; ISS; IBA
- msrb3 (methionine sulfoxide reductase B3): enables, IEA
